Organism: Homo sapiens
Source: Enrichr library Rummagene signatures
Set type: gene sets mined from supplementary tables of open-access papers
Resource: https://rummagene.com/

Labelled up (182):
MT1X, BEND4, CLGN, ADRA2A, MERTK, GRIN3A, IL1R1, LIFR, TP53INP1, KLK1, OTULINL, HPN, STEAP1B, FBXL16, SLC43A2, CCDC74B, PLEKHA6, CCDC74A, CITED2, SLC26A3, HOXA13, FBXL7, SLC2A12, CLU, STEAP1,
RAMP1, PDE4B, FAM110B, UNC13B, C5, ARHGEF37, FYB2, GCHFR, HPGD, ABHD2, TRIM36, ZMYND10, ASRGL1, SMPDL3A, LIMCH1, ABCA3, ZNF841, PCDHB2, MBOAT2, FOXD4L6, ONECUT2, ACADL, SCUBE2, FAM174B, RTN1,
PEX11A, PDLIM5, MLPH, ARHGEF26, MCCC2, PPP1R16A, CHDH, SH3RF1, OPLAH, AZGP1, APLN, NUDT8, SLC17A4, TTR, NEDD4L, COLEC12, GGT3P, MT2A, SLC22A23, STEAP2, FOXD4L1, GAMT, UNC80, SLCO5A1, BMPR1B,
IRX3, FOXD4L5, TMPRSS2, GGTLC2, NETO1, CTNND2, HOXA10, FOXD4L3, DCXR, IGFBP2, ZSCAN18, GC, ZNF426, PDK4, RHOBTB3, KLF15, FBRSL1, RASEF, SPACDR, PLAAT3, CNKSR3, DOCK8, SGK2, GULP1, FOXD4L4,
SELENOP, NFIB, PSCA, PI15, DDC, PDE9A, AFF3, DIRAS2, CPLX1, CREB3L4, FOLH1B, B3GAT1, KLK4, EPB41L4B, HGD, MAOA, STXBP5L, ALB, HOXA11, SLC22A3, ZBTB16, GGTLC3, FAM50B, MME, ZNF267,
ZNF385B, IRS2, GADD45G, ANG, AFDN, MYO6, FKBP5, FOXD4, GNMT, SHC2, PPM1E, IGF1R, ANKH, SLC19A2, MANEAL, GGTLC1, AKAP12, GREB1, CHRNA2, CFAP69, HOXA9, NKX3-1, ACSL3, SPDEF, ABCC4,
AMD1, PRLR, CRACR2B, TMEM150C, GGT2P, DLX1, PMEPA1, FOLH1, SLC4A4, NCAM2, GGT1, AR, TMED6, ZNF836, HSBP1L1, TBX3, SLC43A1, PTGFR, ZNF382, TMEFF2, TTC7B, ARHGAP6, IRS1, SLC30A4, BMX,
RHOU, STK39, CPLX3, PEBP4, DNAH5, GATA2, MAP2

Set: PMC9414743-NIHMS1797327-supplement-2.xlsx-DEGs-Cluster1 VS Cluster2 UP
Study: PMC9414743
